Organism: Mus musculus
Source: MSigDB 2026.2.Mm, GO biological process

Members (22):
Trappc11 Preb Trappc2 Klhl12 Mapk15 Sec16a Tfg Lrrk2 Sar1a Trappc1 Sar1b Cul3 Trappc12 Trappc5 Trappc2l Trappc6a Mia3 Trappc4 Pef1 Trappc3 Trappc8 Pdcd6

Gene list: GOBP_COPII_VESICLE_COAT_ASSEMBLY
COPII vesicle coat assembly
Exact source: GO:0048208
